cortical layer III
Mus musculus, Alliance of Genome Resources curated wild-type expression

Identifier: EMAPA:35257
Parent terms: part of neocortex layer
Aspect: anatomical structure

Genes expressed here (306):
- Rcan1: (TS28, RNA in situ) PMID:11231093
- Adcy8: (TS28, RNA in situ) PMID:16615126; (TS28, RNA in situ) PMID:15844169
- Tuba8: (TS28, RNA in situ) PMID:19896110; (TS27, RNA in situ) PMID:20466094
- Hip1r: (TS28, RNA in situ) PMID:24712472
- Camk1g (calcium/calmodulin-dependent protein kinase I gamma): (TS28, RNA in situ) PMID:12637513
- Cdh6: (TS27, RNA in situ) PMID:22102170; (TS28, RNA in situ) PMID:22102170
- Robo1: (TS27, RNA in situ) PMID:22661412; (TS28, RNA in situ) PMID:22661412
- Tnmd: (TS28, RNA in situ) PMID:11357195
- Bcl11a: (TS28, immunohistochemistry) PMID:25972180; (TS28, RNA in situ) PMID:15465497; 1 more
- Chd2: (TS28, RNA in situ) PMID:30277262
- Tra2b: (TS27, immunohistochemistry) PMID:23818142
- Cdh20: (TS27, RNA in situ) PMID:22102170; (TS28, RNA in situ) PMID:22102170
- Dclk3: (TS27, RNA in situ) PMID:25556833
- Bace1: (TS28, RNA in situ) PMID:11032903
- Gadd45b: (TS27, RNA in situ) PMID:25450958; (TS28, RNA in situ) PMID:25450958
- Rtn4rl1: (TS28, RNA in situ) PMID:14664809
- Ackr4: (TS28, knock-in reporter)
- Fkbp15: (TS28, RNA in situ) PMID:16756961
- App: (TS28, RNA in situ) PMID:11032903
- Bcat1: (TS27, RNA in situ) PMID:17150414; (TS28, RNA in situ) PMID:17150414
- Ptprz1: (TS28, knock-in reporter) PMID:9655611
- Kcnh6: (TS28, RNA in situ) PMID:14643686
- Prickle1: (TS28, knock-in reporter) PMID:23420014
- Epha5: (TS28, knock-in reporter) PMID:19326470; (TS27, knock-in reporter) PMID:19326470
- Gpr85 (G protein-coupled receptor 85): (TS28, RNA in situ) PMID:15018813
- Abca8a (ATP-binding cassette, sub-family A member 8a): (TS28, RNA in situ) PMID:21862448
- Meg3: (TS28, RNA in situ) PMID:16356785; (TS27, RNA in situ) PMID:16356785
- Septin1 (septin 1): (TS28, immunohistochemistry) PMID:32146512
- Slc17a5: (TS28, immunohistochemistry) PMID:16023578
- Cck: (TS27, immunohistochemistry) PMID:10920050
- Id2: (TS28, RNA in situ) PMID:7619531; (TS28, RNA in situ) PMID:15229646; 1 more
- Unc5a: (TS28, RNA in situ) PMID:23457482
- Krit1: (TS28, RNA in situ) PMID:16455310
- Rtn4rl2: (TS28, RNA in situ) PMID:14664809
- Nr3c2: (TS28, immunohistochemistry) PMID:11338179
- Galnt17 (polypeptide N-acetylgalactosaminyltransferase 17): (TS28, RNA in situ) PMID:7808217
- Crbn: (TS28, immunohistochemistry) PMID:20131966
- Macrod2: (TS28, immunohistochemistry) PMID:30227424; (TS27, immunohistochemistry) PMID:30227424
- Ppp2r5b: (TS28, RNA in situ) PMID:15095873
- Ulk4: (TS28, immunohistochemistry) PMID:24284070
- Arhgap8: (TS28, immunohistochemistry) PMID:41862576
- Pld4: (TS28, RNA in situ) PMID:21085684
- Kit: (TS28, RNA in situ) PMID:1811937
- Enah: (TS28, knock-in reporter) PMID:10069337
- Pvalb: (TS28, immunohistochemistry) PMID:17656621; (TS28, immunohistochemistry) PMID:15452856; 4 more
- Lingo1: (TS28, immunohistochemistry) PMID:18186492
- Lrrtm3: (TS28, RNA in situ) PMID:12676565
- Cacna2d3: (TS28, knock-in reporter)
- Kcnip2: (TS28, RNA in situ) PMID:16112838
- Apc2: (TS28, RNA in situ) PMID:15018807
- Gpr155: (TS28, RNA in situ) PMID:20537985
- Kcnk9: (TS27, RNA in situ) PMID:23236211
- Rtl1: (TS27, RNA in situ) PMID:23195472
- Tnk2: (TS28, immunohistochemistry) PMID:16052498; (TS28, RNA in situ) PMID:16750431; 2 more
- Emx1: (TS27, immunohistochemistry) PMID:8843394; (TS28, immunohistochemistry) PMID:8843394; 1 more
- Mir124a-1: (TS28, RNA in situ) PMID:19883498
- Egln1 (egl-9 family hypoxia-inducible factor 1): (TS28, RNA in situ) PMID:26972007
- Myt1l: (TS28, RNA in situ) PMID:9130664
- Scrt1: (TS28, RNA in situ) PMID:16773660
- Fez1 (fasciculation and elongation protein zeta 1): (TS28, immunohistochemistry) PMID:18647754
- Unc5c: (TS28, RNA in situ) PMID:23457482
- Gad1 (glutamate decarboxylase 1): (TS28, knock-in reporter) PMID:19037081; (TS28, immunohistochemistry) PMID:18647754
- Cdh19 (cadherin 19, type 2): (TS28, RNA in situ) PMID:22102170; (TS27, RNA in situ) PMID:22102170
- Pak2: (TS28, immunohistochemistry) PMID:19819308
- Cul5: (TS27, knock-in reporter) PMID:30269386; (TS28, knock-in reporter) PMID:30269386; 1 more
- Sst: (TS28, immunohistochemistry) PMID:34838304
- Pak3: (TS28, immunohistochemistry) PMID:19819308
- Adcy5 (adenylate cyclase 5): (TS28, RNA in situ) PMID:16615126
- Slc1a2: (TS27, RNA in situ) PMID:8601800; (TS28, RNA in situ) PMID:8601800
- Prex1: (TS28, RNA in situ) PMID:15858067
- Atxn7: (TS28, immunohistochemistry) PMID:12039035
- Bcl11b: (TS27, immunohistochemistry) PMID:35604347; (TS28, immunohistochemistry) PMID:23144223
- Arf1: (TS28, immunohistochemistry) PMID:38227057
- Adcy2: (TS28, RNA in situ) PMID:16615126
- Prdm8: (TS28, RNA in situ) PMID:19050759
- Ndel1: (TS28, RNA in situ) PMID:11231056
- Mecp2: (TS28, RNA in situ) PMID:15917271; (TS28, RNA in situ) PMID:15780747
- Elmo1: (TS28, RNA in situ) PMID:31521773
- Timp2: (TS28, RNA in situ) PMID:16985004
- Mir124a-3 (microRNA 124a-3): (TS28, RNA in situ) PMID:19883498
- Nrsn1: (TS28, immunohistochemistry) PMID:16527258
- Hs6st3: (TS28, RNA in situ) PMID:15944372
- Slitrk3: (TS28, RNA in situ) PMID:19924824
- Svet1: (TS28, RNA in situ) PMID:21673655; (TS28, RNA in situ) PMID:11493521; 2 more
- Cdh9 (cadherin 9): (TS27, RNA in situ) PMID:22102170; (TS28, RNA in situ) PMID:22102170
- Farp2: (TS28, RNA in situ) PMID:12935915
- Prune1 (prune exopolyphosphatase): (TS27, RNA in situ) PMID:17033939; (TS28, RNA in situ) PMID:17033939
- Rgma: (TS28, RNA in situ) PMID:23457482; (TS28, RNA in situ) PMID:15053976; 1 more
- Sirt1: (TS28, immunohistochemistry) PMID:34473715
- Cdh7: (TS28, RNA in situ) PMID:22102170; (TS27, RNA in situ) PMID:22102170
- Lrrtm4: (TS28, RNA in situ) PMID:12676565
- Clca3a1: (TS28, RNA in situ) PMID:19210762
- Camk2d: (TS28, RNA in situ) PMID:23401504
- Mirlet7d (microRNA let7d): (TS27, RNA in situ) PMID:31653921
- Cntnap5b: (TS28, RNA in situ) PMID:18949514
- Gadd45g: (TS27, RNA in situ) PMID:25450958; (TS28, RNA in situ) PMID:25450958
- Gabra4: (TS28, knock-in reporter)
- Srgap2: (TS28, RNA in situ) PMID:19137586; (TS27, RNA in situ) PMID:19137586
- Pcdh1: (TS28, RNA in situ) PMID:18729229
- Akirin1: (TS27, RNA in situ) PMID:25556833
- Kcnip1 (Kv channel-interacting protein 1): (TS28, RNA in situ) PMID:16112838
- Pip4k2b: (TS28, RNA in situ) PMID:15018809
- Nav1 (neuron navigator 1): (TS28, RNA in situ) PMID:15797708
- Sema4f: (TS28, RNA in situ) PMID:21945643
- Prnp: (TS28, RNA in situ) PMID:20394048; (TS27, RNA in situ) PMID:20394048
- Tenm1: (TS28, RNA in situ) PMID:16919471
- Unc5d: (TS27, RNA in situ) PMID:21673655; (TS28, RNA in situ) PMID:23457482; 3 more
- Mapk8ip3: (TS28, RNA in situ) PMID:11274738
- Igfbp5: (TS28, RNA in situ) PMID:23401504
- Cdh18: (TS28, RNA in situ) PMID:22102170; (TS27, RNA in situ) PMID:22102170
- Kcnip3 (Kv channel interacting protein 3, calsenilin): (TS28, RNA in situ) PMID:16112838; (TS28, RNA in situ) PMID:11161465
- Cdnf: (TS28, immunohistochemistry) PMID:17611540
- Gadd45a: (TS28, RNA in situ) PMID:25450958
- Slc22a6: (TS28, knock-in reporter)
- Pip5k1b: (TS28, RNA in situ) PMID:15018809
- Ccne1: (TS28, immunohistochemistry) PMID:20863901; (TS28, RNA in situ) PMID:20863901
- Cdh24: (TS27, RNA in situ) PMID:22102170; (TS28, RNA in situ) PMID:22102170
- Cux2: (TS28, RNA in situ) PMID:15452856; (TS28, RNA in situ) PMID:20723620; 6 more
- Prss12: (TS28, RNA in situ) PMID:10095086
- Cilk1: (TS28, immunohistochemistry) PMID:29539279
- Nav2: (TS28, RNA in situ) PMID:32081718
- Tenm2: (TS27, RNA in situ) PMID:16919471; (TS28, RNA in situ) PMID:16919471
- Lsamp: (TS28, RNA in situ) PMID:34599206
- Neto2: (TS28, RNA in situ) PMID:15464227
- Pikfyve: (TS28, RNA in situ) PMID:15018809
- Map2: (TS28, immunohistochemistry) PMID:10846156; (TS28, immunohistochemistry) PMID:38227057
- Plppr1: (TS28, RNA in situ) PMID:16144631; (TS27, RNA in situ) PMID:16144631
- Adcy9: (TS28, RNA in situ) PMID:16615126
- Inka2: (TS28, RNA in situ) PMID:26292052
- Cntn6: (TS28, RNA in situ) PMID:10717476; (TS27, RNA in situ) PMID:10717476
- Atxn3: (TS28, immunohistochemistry) PMID:15233999
- Kcnip4: (TS28, RNA in situ) PMID:16112838
- Hapln4: (TS28, immunohistochemistry) PMID:14550776; (TS28, RNA in situ) PMID:14550776
- Rgmb: (TS28, RNA in situ) PMID:15053976; (TS28, RNA in situ) PMID:23457482
- Htr1f (5-hydroxytryptamine (serotonin) receptor 1F): (TS28, knock-in reporter)
- Nfia: (TS27, immunohistochemistry) PMID:18335562; (TS28, immunohistochemistry) PMID:18335562
- Plp1 (proteolipid protein (myelin) 1): (TS28, immunohistochemistry) PMID:12966208
- Utrn: (TS28, RNA in situ) PMID:7731967
- Chd7: (TS28, RNA in situ) PMID:30277262
- Tbr1: (TS27, immunohistochemistry) PMID:18448089; (TS28, RNA in situ) PMID:7619531; 1 more
- Adam10: (TS28, RNA in situ) PMID:11032903
- Pou2f2: (TS28, RNA in situ) PMID:1550677
- Pip5k1a: (TS28, RNA in situ) PMID:15018809
- Pcdhga1: (TS28, immunohistochemistry) PMID:15964765
- Arf2: (TS28, immunohistochemistry) PMID:38227057
- Bsg: (TS28, RNA in situ) PMID:9572580
- Shisa6 (shisa family member 6): (TS27, RNA in situ) PMID:25556833
- Ephb1: (TS28, RNA in situ) PMID:7609620
- Ttc3: (TS28, RNA in situ) PMID:10473140
- Nek7: (TS28, RNA in situ) PMID:11744387
- Dlg1: (TS28, RNA in situ) PMID:18618587
- Wfs1: (TS28, RNA in situ) PMID:24694561
- Tpp1: (TS28, knock-in reporter)
- Slc6a4: (TS28, immunohistochemistry) PMID:19625505
- Ercc3: (TS27, RNA in situ) PMID:7805288
- Cdh12: (TS27, RNA in situ) PMID:20723620; (TS27, RNA in situ) PMID:22102170; 2 more
- Adcy3: (TS28, RNA in situ) PMID:16615126
- Gnai1: (TS28, RNA in situ) PMID:33025585; (TS28, immunohistochemistry) PMID:33025585
- Cdh22: (TS27, RNA in situ) PMID:22102170; (TS27, RNA in situ) PMID:20723620; 2 more
- Rbfox3: (TS27, immunohistochemistry) PMID:33863781; (TS28, immunohistochemistry) PMID:24051375; 5 more
- Pmm2: (TS28, immunohistochemistry) PMID:16115222
- Pmm1: (TS28, immunohistochemistry) PMID:16115222
- Tbata: (TS28, immunohistochemistry) PMID:17961552; (TS28, RNA in situ) PMID:17961552
- Mir124a-2: (TS28, RNA in situ) PMID:19883498
- Gjc2 (gap junction protein, gamma 2): (TS28, RNA in situ) PMID:11160382
- Mdga1: (TS28, knock-in reporter) PMID:21104742; (TS27, RNA in situ) PMID:16641224; 1 more
- Ndst1: (TS28, RNA in situ) PMID:15944372
- Mid1 (midline 1): (TS27, RNA in situ) PMID:24194544; (TS28, RNA in situ) PMID:24194544
- Ncam1: (TS27, immunohistochemistry) PMID:1723996; (TS28, immunohistochemistry) PMID:1723996
- Foxp1: (TS28, RNA in situ) PMID:12687690; (TS28, immunohistochemistry) PMID:12687690; 2 more
- Pdcd10: (TS28, RNA in situ) PMID:16455310
- Elmo2: (TS28, RNA in situ) PMID:31521773
- Satb2: (TS27, immunohistochemistry) PMID:38697111; (TS27, immunohistochemistry) PMID:22892427; 1 more
- Iglon5 (IgLON family member 5): (TS28, RNA in situ) PMID:34599206
- Hs3st2: (TS28, RNA in situ) PMID:15944372
- Tenm3: (TS28, RNA in situ) PMID:16919471
- Manf: (TS28, RNA in situ) PMID:18718866; (TS28, immunohistochemistry) PMID:18718866
- Msi2: (TS28, immunohistochemistry) PMID:11588182
- Zbtb18: (TS28, RNA in situ) PMID:17447250
- Anxa7: (TS28, immunohistochemistry) PMID:15819996
- Ccnd1: (TS28, immunohistochemistry) PMID:16627858
- Cables1: (TS28, immunohistochemistry) PMID:10896159
- Efnb2: (TS28, RNA in situ) PMID:37149633
- Il1rapl2: (TS28, RNA in situ) PMID:11587848
- Pip4k2c: (TS28, RNA in situ) PMID:15018809
- Nme1: (TS27, RNA in situ) PMID:17033939; (TS28, RNA in situ) PMID:17033939
- Elmo3: (TS28, RNA in situ) PMID:31521773
- Snx12: (TS28, immunohistochemistry) PMID:22109349; (TS28, RNA in situ) PMID:22109349
- Ppp1r9b: (TS28, RNA in situ) PMID:14550532
- Mir344c (microRNA 344c): (TS27, RNA in situ) PMID:27034842
- Pip4k2a: (TS28, RNA in situ) PMID:15018809
- Slc1a3: (TS27, RNA in situ) PMID:8601800; (TS28, RNA in situ) PMID:8601800
- Disc1 (disrupted in schizophrenia 1): (TS28, immunohistochemistry) PMID:15381924; (TS27, RNA in situ) PMID:14960334
- Cdh10: (TS27, RNA in situ) PMID:22102170; (TS28, RNA in situ) PMID:22102170
- Hs3st1: (TS28, RNA in situ) PMID:15944372
- Grik5: (TS28, knock-in reporter)
- Snx3: (TS28, RNA in situ) PMID:20817026
- Tlcd4 (TLC domain containing 4): (TS28, knock-in reporter) PMID:42087192
- Calb1 (calbindin 1): (TS28, immunohistochemistry) PMID:28924206; (TS28, immunohistochemistry) PMID:16807322; 1 more
- Epha4: (TS28, RNA in situ) PMID:7609620; (TS27, RNA in situ) PMID:11859196; 2 more
- Fut9 (fucosyltransferase 9): (TS28, immunohistochemistry) PMID:12626397
- Wac: (TS28, immunohistochemistry) PMID:37402055
- Nalcn: (TS28, RNA in situ) PMID:17448995
- Pou3f3: (TS27, RNA in situ) PMID:25556833; (TS27, immunohistochemistry) PMID:22892427; 1 more
- Dixdc1: (TS28, RNA in situ) PMID:15857680
- Fmn2 (formin 2): (TS27, RNA in situ) PMID:10781961
- Dab2ip: (TS27, knock-in reporter) PMID:25721469; (TS28, knock-in reporter) PMID:25721469
- Cnr1: (TS28, RNA in situ) PMID:18973587
- Wnk2 (WNK lysine deficient protein kinase 2): (TS28, RNA in situ) PMID:21733846
- Nr2f2: (TS28, immunohistochemistry) PMID:22791192
- Rtn4r: (TS28, RNA in situ) PMID:14664809
- Kcnh2 (potassium voltage-gated channel, subfamily H (eag-related), member 2): (TS28, RNA in situ) PMID:14643686
- Sorl1: (TS28, RNA in situ) PMID:9726247
- Neto1 (neuropilin (NRP) and tolloid (TLL)-like 1): (TS28, RNA in situ) PMID:15464227
- Ptprd: (TS28, immunohistochemistry) PMID:27026654
- Lrrtm1: (TS28, RNA in situ) PMID:12676565
- Pou3f1: (TS28, immunohistochemistry) PMID:8543156; (TS27, RNA in situ) PMID:20186915; 1 more
- Gba1: (TS27, RNA in situ) PMID:11749048
- Npas2: (TS28, RNA in situ) PMID:9012850
- Pcdhgc3: (TS28, immunohistochemistry) PMID:15964765
- Ephb6: (TS28, RNA in situ) PMID:37149633
- Kirrel3 (kirre like nephrin family adhesion molecule 3): (TS28, RNA in situ) PMID:15908127; (TS27, RNA in situ) PMID:15908127
- Cdk5: (TS28, immunohistochemistry) PMID:20863901
- Pcdhgb4: (TS28, immunohistochemistry) PMID:15964765
- Adcy1: (TS28, RNA in situ) PMID:16615126; (TS28, RNA in situ) PMID:15844169
- Dscam: (TS28, RNA in situ) PMID:12051741
- Shank3: (TS28, knock-in reporter) PMID:25852484
- Cbln2: (TS28, RNA in situ) PMID:16930405
- Tafa1: (TS28, knock-in reporter) PMID:32123192
- Dner: (TS28, immunohistochemistry) PMID:11950833
- Reln: (TS28, RNA in situ) PMID:9182958
- Dkk3: (TS27, RNA in situ) PMID:15527894
- Gpr3: (TS28, knock-in reporter)
- Chd8: (TS28, RNA in situ) PMID:30277262
- Cadps: (TS28, immunohistochemistry) PMID:16506193
- Slitrk1: (TS28, RNA in situ) PMID:19924824
- Rnf7 (ring finger protein 7): (TS27, knock-in reporter) PMID:30269386; (TS28, immunohistochemistry) PMID:30269386; 1 more
- Prkn: (TS28, immunohistochemistry) PMID:11675120
- Cdh11: (TS27, RNA in situ) PMID:22102170; (TS28, RNA in situ) PMID:22102170
- Trappc9: (TS28, RNA in situ) PMID:20004763
- Nefh: (TS28, immunohistochemistry) PMID:10846156; (TS28, immunohistochemistry) PMID:14550776
- Ctnnd2: (TS28, RNA in situ) PMID:10753311
- Pogz: (TS28, immunohistochemistry) PMID:31430754; (TS27, immunohistochemistry) PMID:31430754
- Kitl: (TS28, RNA in situ) PMID:1811937
- Adcy6: (TS28, RNA in situ) PMID:16615126
- Negr1: (TS28, RNA in situ) PMID:34599206
- Podxl: (TS28, RNA in situ) PMID:15661640
- Tenm4 (teneurin transmembrane protein 4): (TS28, RNA in situ) PMID:16919471
- Cdkl5: (TS28, RNA in situ) PMID:15917271
- Pafah1b1: (TS28, RNA in situ) PMID:11231056; (TS28, RNA in situ) PMID:22522921
- Extl3 (exostosin-like glycosyltransferase 3): (TS28, RNA in situ) PMID:15246697
- Tlr7: (TS28, immunohistochemistry) PMID:22666391
- Septin5 (septin 5): (TS28, immunohistochemistry) PMID:14614146
- Usp29: (TS28, RNA in situ) PMID:10958632
- Adk: (TS27, immunohistochemistry) PMID:33863781; (TS28, immunohistochemistry) PMID:33863781
- Tle3: (TS27, RNA in situ) PMID:11859196
- Ntm: (TS28, RNA in situ) PMID:34599206
- Kif17: (TS28, immunohistochemistry) PMID:10846156
- Lncenc1 (long non-coding RNA, embryonic stem cells expressed 1): (TS28, knock-in reporter) PMID:26034286
- Tmem50b: (TS28, RNA in situ) PMID:18541381
- Nr6a1: (TS28, knock-in reporter) PMID:19164181
- Tspyl2: (TS28, immunohistochemistry) PMID:16374801
- Sobp: (TS27, RNA in situ) PMID:21035105; (TS28, RNA in situ) PMID:21035105
- Lmo4: (TS28, RNA in situ) PMID:10512198; (TS28, RNA in situ) PMID:19111533
- Arx: (TS28, immunohistochemistry) PMID:14992814; (TS28, immunohistochemistry) PMID:12379852
- Calb2: (TS28, immunohistochemistry) PMID:16807322; (TS28, immunohistochemistry) PMID:19037081
- Fbxo41: (TS28, knock-in reporter) PMID:26063905
- Opcml (opioid binding protein/cell adhesion molecule-like): (TS28, RNA in situ) PMID:34599206
- Pak1 (p21 (RAC1) activated kinase 1): (TS28, immunohistochemistry) PMID:19819308
- Aif1: (TS28, immunohistochemistry) PMID:21085684
- Srgap1: (TS27, RNA in situ) PMID:19137586; (TS28, RNA in situ) PMID:19137586
- Cyp46a1: (TS28, immunohistochemistry) PMID:18241055
- Cep295nl: (TS28, RNA in situ) PMID:16985004
- Lpar4: (TS28, immunohistochemistry) PMID:41411209
- Arhgdig: (TS28, RNA in situ) PMID:16054116
- Plxna1: (TS28, RNA in situ) PMID:11241833
- Fstl1: (TS28, RNA in situ) PMID:19595790
- Efhd2: (TS28, immunohistochemistry) PMID:25133820
- Stx12: (TS28, immunohistochemistry) PMID:12172780
- Pou3f2: (TS28, immunohistochemistry) PMID:9106466; (TS28, immunohistochemistry) PMID:8543156; 5 more
- Bhlhe22: (TS27, immunohistochemistry) PMID:23818142; (TS28, immunohistochemistry) PMID:29379878; 1 more
- Gpr19: (TS28, knock-in reporter)
- Arc: (TS28, RNA in situ) PMID:25450958; (TS27, RNA in situ) PMID:25450958
- Nrsn2: (TS28, immunohistochemistry) PMID:16527258
- Slitrk5: (TS28, RNA in situ) PMID:19924824
- Sox11: (TS27, immunohistochemistry) PMID:27225767; (TS28, immunohistochemistry) PMID:27225767
- Srgap3: (TS27, RNA in situ) PMID:19137586; (TS28, RNA in situ) PMID:19137586
- Ccm2: (TS28, RNA in situ) PMID:16455310
- Pcdhb16: (TS28, immunohistochemistry) PMID:18279309
- Cux1 (cut-like homeobox 1): (TS28, RNA in situ) PMID:15452856; (TS28, RNA in situ) PMID:21104742; 23 more
- Neo1: (TS28, immunohistochemistry) PMID:23457482; (TS28, RNA in situ) PMID:23457482
- Slc30a3 (solute carrier family 30 (zinc transporter), member 3): (TS28, RNA in situ) PMID:12401442
- Arhgdia: (TS28, RNA in situ) PMID:16054116
- Gfap: (TS28, immunohistochemistry) PMID:21085684
- Cdh8: (TS27, RNA in situ) PMID:22102170; (TS27, RNA in situ) PMID:12196586; 1 more
- Ptgs2os2: (TS28, knock-in reporter) PMID:26034286
- Lrrk2: (TS27, RNA in situ) PMID:20403420
- Tle1: (TS27, RNA in situ) PMID:11859196
- Pip5k1c: (TS28, RNA in situ) PMID:15018809
- Pafah1b3: (TS28, RNA in situ) PMID:22522921
- Adamts4: (TS28, knock-in reporter)
- 4933409K07Rik: (TS28, RNA in situ) PMID:16901643
- Pantr1: (TS28, knock-in reporter) PMID:26034286
- Grm1 (glutamate receptor, metabotropic 1): (TS28, knock-in reporter)
- Arf3 (ARF GTPase 3): (TS28, immunohistochemistry) PMID:38227057
- Npy1r: (TS28, RNA in situ) PMID:9722158
